Phenotype: Paroxysmal dyskinesia
Species: Homo sapiens
Database: Human Phenotype Ontology gene annotations
Description: Episodic bouts of involuntary movements with dystonic, choreic, ballistic movements, or a combination thereof. There is no loss of consciousness during the attacks.
Identifier: HP:0007166
Parent terms: is a Involuntary movements

Genes with this phenotype in their diseases (22):
- SPTAN1 (spectrin alpha, non-erythrocytic 1): spastic paraplegia 91, autosomal dominant, with or without cerebellar ataxia (OMIM:620538, 1/1)
- ATP1A3 (ATPase Na+/K+ transporting subunit alpha 3): Alternating hemiplegia of childhood (ORPHA:2131, occasional)
- RHOBTB2 (Rho related BTB domain containing 2): Alternating hemiplegia of childhood (ORPHA:2131, occasional)
- SCN2A (sodium voltage-gated channel alpha subunit 2): Alternating hemiplegia of childhood (ORPHA:2131, occasional); Self-limited infantile epilepsy (ORPHA:306, frequent)
- SH2B1 (SH2B adaptor protein 1): Proximal 16p11.2 microdeletion syndrome (ORPHA:261197, occasional)
- ADCY5 (adenylate cyclase 5): dyskinesia with orofacial involvement, autosomal dominant (OMIM:606703, 1/2)
- SLC32A1 (solute carrier family 32 member 1): generalized epilepsy with febrile seizures plus, type 12 (OMIM:620755, 1/34); developmental and epileptic encephalopathy 114 (OMIM:620774, 1/4)
- KCNQ3 (potassium voltage-gated channel subfamily Q member 3): Self-limited infantile epilepsy (ORPHA:306, frequent)
- KCNQ2 (potassium voltage-gated channel subfamily Q member 2): Self-limited infantile epilepsy (ORPHA:306, frequent)
- MT-TL2 (mitochondrially encoded tRNA leucine 2 (CUN)): Alternating hemiplegia of childhood (ORPHA:2131, occasional)
- MECR (mitochondrial trans-2-enoyl-CoA reductase): dystonia, childhood-onset, with optic atrophy and basal ganglia abnormalities (OMIM:617282, 1/7)
- PNKD (PNKD metallo-beta-lactamase domain containing): paroxysmal nonkinesigenic dyskinesia 1 (OMIM:118800); Paroxysmal non-kinesigenic dyskinesia (ORPHA:98810, very frequent)
- SCN8A (sodium voltage-gated channel alpha subunit 8): seizures, benign familial infantile, 5 (OMIM:617080, 5/16); Self-limited infantile epilepsy (ORPHA:306, frequent)
- SLC2A1 (solute carrier family 2 member 1): Alternating hemiplegia of childhood (ORPHA:2131, occasional); Paroxysmal exertion-induced dyskinesia (ORPHA:98811, very frequent); Paroxysmal dystonic choreathetosis with episodic ataxia and spasticity (ORPHA:53583, very frequent)
- GRIN1 (glutamate ionotropic receptor NMDA type subunit 1): Bilateral generalized polymicrogyria (ORPHA:208447, occasional)
- PRRT2 (proline rich transmembrane protein 2): Paroxysmal exertion-induced dyskinesia (ORPHA:98811, very frequent); Self-limited infantile epilepsy (ORPHA:306, frequent); Paroxysmal non-kinesigenic dyskinesia (ORPHA:98810, very frequent)
- PDE2A (phosphodiesterase 2A): intellectual developmental disorder with paroxysmal dyskinesia or seizures (OMIM:619150, 3/3)
- KCNMA1 (potassium calcium-activated channel subfamily M alpha 1): generalized epilepsy-paroxysmal dyskinesia syndrome (OMIM:609446, 14/15); Generalized epilepsy-paroxysmal dyskinesia syndrome (ORPHA:79137, frequent)
- CACNA1A (calcium voltage-gated channel subunit alpha1 A): Alternating hemiplegia of childhood (ORPHA:2131, occasional)
- UBR5 (ubiquitin protein ligase E3 component n-recognin 5): neurodevelopmental disorder with speech delay and behavioral abnormalities (OMIM:621372, 1/1)
- ATP1A2 (ATPase Na+/K+ transporting subunit alpha 2): Alternating hemiplegia of childhood (ORPHA:2131, occasional)
- SLC1A3 (solute carrier family 1 member 3): Alternating hemiplegia of childhood (ORPHA:2131, occasional)

Genes in whose patients this phenotype was looked for and not seen (1):
- KCNMA1 : Idiopathic Generalized Epilepsy 16 (OMIM:618596, 0/2)
